Organism: Xenopus laevis
Source: Gene Ontology annotations
Aspect: molecular function
Evidence codes: IEA electronic annotation

Genes annotated directly (1):
- alkbh8.S: enables, IEA

Further genes annotated to more specific terms (3):
trmt2a.S, trmt44.L, trmt2a.L

GO term: tRNA (uridine) methyltransferase activity
Catalysis of the transfer of a methyl group from a donor to a uracil residue in a tRNA molecule.
Identifier: GO:0016300
Synonyms: tRNA (uracil) methyltransferase activity
Parent terms: is a tRNA methyltransferase activity
Child terms with annotated genes: tRNA (uracil(54)-C5)-methyltransferase activity, S-adenosyl methionine-dependent (2); tRNA (5-carboxymethyluridine(34)-5-O)-methyltransferase activity (1); tRNA(Ser) (uridine(44)-2'-O-ribose)-methyltransferase activity (1)
